Organism: Homo sapiens
Source: Enrichr library Rummagene signatures
Set type: gene sets mined from supplementary tables of open-access papers
Resource: https://rummagene.com/

Labelled down (618):
A1CF, A2M, AADAC, ABAT, ABCA4, ABCB11, ABCC2, ABCC3, ABCC8, ABCG5, ABHD17C, ABTB2, ACMSD, ACOXL, ACSL5, ACTB, ACVR1B, ADAD1, ADGRG7, ADH1A, ADH1B, ADH1C, ADH4, ADK, ADRA1A,
AGMO, AGXT, AGXT2, AHSG, AICDA, AKR1D1, AKR1E2, ALB, ALDH2, ALDOB, AMPD3, ANKDD1B, ANKFN1, ANKH, ANKRD31, ANKS4B, ANO1, ANPEP, APCS, APOA2, AQP8, AQP9, ARG1, ARHGEF10L, ARHGEF5,
ARMC3, ARMH1, ASGR2, ASS1, ATP1B1, ATP2B2, ATP6V0D2, ATP6V1B1, AUTS2, BACH2, BAIAP2L1, BBOF1, BBOX1, BCL11A, BCO1, BCO2, BDH1, BEGAIN, BMAL1, BTD, BUB1B-PAK6, C1QL4, C1RL, C2, C3,
C5, C6, C7, C8A, C8B, C9, CACNA1D, CALHM6, CAMK1D, CAMSAP3, CARD11, CBLC, CCDC152, CCDC158, CCDC190, CCDC196, CCDC198, CCDC85C, CCNJL, CD177, CDCP1, CDH2, CDH7, CDHR2, CDO1,
CDX2, CELF4, CELSR1, CERS4, CFAP221, CFAP299, CFAP43, CFAP58, CFAP61, CFAP74, CFTR, CGNL1, CHKA, CHMP4C, CHRNA9, CKMT2, CLDN10, CLDN3, CLGN, CLIC6, CMKLR2, CNTNAP5, COA7, COL18A1, COL6A5,
COMT, CORIN, CPA1, CPA4, CPS1, CRACDL, CREB3L3, CRHBP, CRHR2, CRP, CRYBG2, CRYM, CTNNA3, CTNND2, CTTNBP2, CUX2, CXADR, CXXC4, CYP1A2, CYP27A1, CYP7A1, CYP7B1, DAB1, DAB2, DCDC2,
DCPS, DDAH1, DDC, DECR2, DENND11, DHCR24, DIO2, DLG2, DLGAP1, DLGAP2, DMGDH, DNAH7, DNAH9, DNAI1, DNAJC12, DNAJC22, DNAJC3, DOK7, DPF3, DPP4, DPYS, DSC2, DSG2, EAF2, EGLN3,
EHHADH, ELF3, ELMO3, ELOVL2, ENPP6, ENTPD5, ENTREP1, EPB41L4B, EPCAM, EPHX1, EPS8L2, EREG, ERN2, ESRP1, ETNPPL, EXD1, EXPH5, F11, F12, FADS2, FAM110C, FAM135B, FAM180A, FAM20A, FAM81A,
FBP1, FBXO39, FBXO9, FDX1, FETUB, FGB, FGF21, FGL1, FHL2, FLT3, FN1, FOXA2, FREM1, FRK, FURIN, FYB2, GABRB2, GAD2, GAL3ST1, GALNTL6, GALR3, GARIN2, GARNL3, GAS2, GCK,
GCKR, GHSR, GLP2R, GLYCTK, GMDS, GNE, GPAM, GPLD1, GPR15, GPR39, GPT2, GRAMD1C, GRB14, GRB7, GREB1L, GRHL2, GUSB, HAO1, HAO2, HGD, HHIP, HNF1B, HNF4G, HOMER1, HPGD,
HPN, HPSE, HSD11B1, HSD17B11, HSD17B2, HSD17B6, HTATIP2, HYAL4, IDO2, IFI35, IFNLR1, IGSF11, IHH, IL22RA1, IL23R, IL31RA, IL6R, IL7, ILDR2, IP6K3, IQGAP2, ITGA9, ITIH2, IYD, KBTBD7,
KCNB2, KCNH8, KCNIP3, KCNJ16, KCNK3, KCNMA1, KCNN2, KCNQ1, KCNQ3, KCNQ5, KIAA0319, KIF26B, KLHDC8A, KLKB1, KMO, KRT18, KSR2, KYNU, LEPR, LGALS3BP, LGR5, LGSN, LMO7, LPAR5, LPIN2,
LPO, LSMEM2, LY75, LY75-CD302, LYPD6B, MAB21L3, MAN1C1, MAP3K13, MAP3K21, MAP3K9, MAP7, MAPT, MARCO, MARVELD3, MASP1, MASP2, MB21D2, MBP, MCOLN2, MDGA2, MFSD2A, MGAM, MGAM2, MGMT, MGST2,
MICAL2, MLC1, MMP7, MNX1, MOCOS, MOXD1, MPP4, MPZL2, MSMO1, MT3, MTHFD1, MTHFD2L, MTMR7, MTSS1, MTTP, MUC13, MVK, MYH15, MYL4, MYO5C, MYOM3, NAAA, NADK2, NADSYN1, NALF1,
NAV2, NCMAP, NECTIN3, NEDD4L, NEK6, NELL2, NFASC, NGEF, NLN, NMT2, NOBOX, NOS1AP, NPC1L1, NPFFR2, NPNT, NR1H3, NR1H4, NR1I2, NR5A2, NRG1, NRG2, NRG3, NT5DC3, NUGGC, NUP210,
NUPR1, OAS2, OIT3, OLR1, ONECUT1, ONECUT2, OR10P1, PAH, PAK6, PANK1, PAQR5, PARD6B, PAX6, PCK1, PCSK1, PCSK6, PDE3B, PERP, PEX11G, PGPEP1, PHF21B, PIK3AP1, PIK3C2G, PIRT, PKHD1,
PKLR, PKP2, PLA2G12B, PLCXD3, PLG, PLPP4, PLS1, PLSCR5, PLXNA4, PNLIP, PNOC, POLK, PON1, POU2AF3, POU6F2, PPARA, PPARGC1A, PPFIBP2, PPP1R14D, PREB, PRKCZ, PRLR, PROX1, PRRT1B, PSD2,
PSD3, PTCRA, PTPN3, PYGO1, QSOX1, RAB17, RAMP1, RANBP3L, RARRES2, RASGEF1B, RASSF5, RASSF6, RBBP8NL, RBM47, RBP2, RCL1, RELN, REPIN1, RGS14, RIMBP2, RIMS2, RIMS3, RND1, RNF144B, RORA,
RORC, ROS1, RSPO2, SAAL1, SACK1F, SACK1G, SALL1, SAMD10, SCEL, SCGB1A1, SCGN, SCLY, SCN8A, SCRN1, SCTR, SDC2, SDSL, SEC16B, SEPSECS, SERPINA11, SERPINA6, SESN2, SEZ6, SFT2D2, SGPP2,
SGTB, SHANK2, SHH, SIDT1, SIGLEC1, SIGLEC24P, SIGLECL1, SLC10A1, SLC13A1, SLC15A2, SLC17A1, SLC17A2, SLC17A4, SLC19A3, SLC1A1, SLC1A2, SLC22A1, SLC22A23, SLC24A1, SLC25A13, SLC25A21, SLC25A25, SLC25A27, SLC25A42, SLC25A47,
SLC25A48, SLC26A8, SLC27A2, SLC28A3, SLC35D4, SLC35G1, SLC38A4, SLC39A11, SLC39A14, SLC44A3, SLC45A2, SLC45A4, SLC5A1, SLC5A12, SLC6A11, SLC6A20, SLC7A11, SLC7A2, SLC7A9, SLC9B1, SLCO1A2, SLCO2B1, SMPDL3B, SOAT2, SORBS2,
SORD, SP5, SPTLC3, ST6GAL1, ST8SIA1, ST8SIA3, STK32B, STOX1, STPG1, SUCNR1, SUGCT, SULT1A1, SULT1A2, SULT1A3, SULT1A4, SULT2A1, SV2C, SVOP, SYT16, SYTL3, TAC3, TAFA2, TAFA5, TARS3, TBX19,
TDO2, TDRD1, TECTA, TFRC, TG, TGFA, THNSL1, TIGD4, TINAG, TJP3, TLE1, TLR3, TM4SF20, TM4SF4, TMEM132C, TMEM170B, TMEM174, TMEM63C, TMEM72, TMEM9, TMPRSS11A, TMPRSS11E, TNFRSF19, TNFRSF9, TNNT3,
TOM1L1, TOX3, TP63, TPK1, TRHDE, TRIM26, TRIM40, TRIM9, TRMT9B, TRPM2, TRPM3, TRPM8, TSKU, TSPEAR, TTC39B, TTC6, TTLL8, TTR, TTYH2, TUFT1, UGDH, UGT8, UNC5CL, UNC5D, UNC80,
UPB1, UROC1, USP2, VIL1, VNN1, VSNL1, VWA3B, WDR17, WDR43, WDR72, WWC1, XDH, ZBTB37, ZDHHC14, ZNF385B, ZNF618, ZNF804B, ZNRF3

Gene list: PMC8573883-12864 2021 8123 MOESM4 ESM.xlsx-hyper Down backfat-Gene Name
Study: PMC8573883
